CHIT1 (Homo sapiens): relations recorded in curated interaction databases

CHIT1 interacts with ALDH3B1 (IntAct/BioGRID) [PMID 28514442, 33961781]; BLK (BioGRID) [PMID 33961781]; CTU1 (BioGRID) [PMID 33961781]; CTU2 (BioGRID) [PMID 33961781]; H1-2 (IntAct/BioGRID) [PMID 30021884]; KLK10 (BioGRID) [PMID 33961781]; OBSL1 (BioGRID) [PMID 31343991]; RMDN1 (IntAct/BioGRID) [PMID 28514442, 33961781]; RPL11 (IntAct/BioGRID) [PMID 28514442]; SMAD7 (BioGRID) [PMID 33961781]; VHL (IntAct/BioGRID) [PMID 28514442, 33961781].